cone-rod dystrophy 2
Xenopus laevis, Alliance of Genome Resources disease annotations

A cone-rod dystrophy that has material basis in heterozygous mutation in the CRX gene on chromosome 19q13.

Identifier: DOID:0111005
Synonyms: CORD2; CRD2; RCRD2; retinal cone-rod dystrophy 2
Parent terms: is a cone-rod dystrophy; is a retinitis pigmentosa
Evidence codes: IEA electronic annotation

Associated genes (2):
- crx.L (cone-rod homeobox L homeolog): implicated via orthology, IEA based on CRX (Hsa)
- crx.S (cone-rod homeobox S homeolog): implicated via orthology, IEA based on CRX (Hsa)
